Organism: Homo sapiens
Source: Human Phenotype Ontology gene annotations

Genes with this phenotype in their diseases (1):
- PORCN (porcupine O-acyltransferase): Focal dermal hypoplasia (ORPHA:2092, very rare)

Phenotype: Abdominal ectopia cordis
Displacement of the heart outside the thoracic cavity and into the abdomen.
Identifier: HP:0011582
Parent terms: is a Ectopia cordis
